neurodevelopmental disorder with hypotonia, language delay, and skeletal defects with or without seizures
Homo sapiens, Rat Genome Database disease ontology annotations

An autosomal dominant intellectual developmental disorder characterized by behavioral abnormalities and developmental delay ranging from mild-to-moderate impaired intellectual development with expressive language delay to severly impaired intellectual development, severe hypotonia with delayed walking or inability to walk, and poor or absent speech that has material basis in heterozygous mutation in the CACNA1C gene on chromosome 12p13.33.

Identifier: DOID:0070536
Synonyms: NEDHLSS
Parent terms: is a autosomal dominant intellectual developmental disorder; is a bone disease; is a epilepsy; is a Language Development Disorders; is a Muscle Hypotonia
Evidence codes: IAGP association of genotype and phenotype

Genes annotated directly (2):
- CACNA1C (calcium voltage-gated channel subunit alpha1 C): IAGP from ClinVar; IAGP from OMIM; IAGP from ClinVar PMID:25260352; 1 more
- CACNA1A (calcium voltage-gated channel subunit alpha1 A): IAGP from ClinVar
